Organism: Homo sapiens
Source: Harmonizome dataset Tabula Sapiens Gene-Cell Associations
Set type: cell type
Association: gene-cell type associations by differential expression of gene across cell types
Measurement: gene expression by RNA-seq

Genes (100):
TNFRSF4, TNFRSF18, CREM, RGCC, GPR15, CXCR3, PARD6A, SYTL3, MYBL1, CNOT6L, PBXIP1, CASP8, ORAI1, STAT4, BRD1, PBX4, SYAP1, LEPROTL1, CDC14A, PDE4D, KLRB1, TSPYL2, RELB, SLC7A5, FNBP1,
EML4, RUNX3, SRGN, ADGRE5, IDS, GNG2, NFKB1, SPOCK2, CD2, ARL4C, IL7R, ANKRD28, NR3C1, NRIP3, JOSD1, HIVEP2, FYN, ODF2L, PPP2R5C, RORA, PDCL3, CDC42SE2, RNF125, CHN1, CD96,
PRR7, SH2D2A, LDLRAD4, RCAN3, PDE4B, JMY, IL18RAP, SAMSN1, SIK3, SARAF, RNF19A, PTPN22, B3GALT2, ITPRIPL1, IL21R, ARID4B, TTC39C, DENND4A, ARHGAP9, HPCAL4, NFKB2, PHF20, GRAMD1B, PDE3B, PTGER2,
TNFRSF25, USP36, CNOT10, BATF, PARP8, JUND, KIF20B, HIPK1, FAM177A1, RFX1, FAM107B, IL2RB, IVNS1ABP, SRRT, PTGER4, GLIPR1, ETS1, CLEC2D, IL2RG, DNTTIP2, ATP1B3, DNAJC9, BTG1, CDK17, CYLD

Gene list: Large_Intestine-cd4-positive, alpha-beta t cell
cd4-positive, alpha-beta t cell from large intestine associated with CL_0000624 (Tabula Sapiens)
